Histiocytic Syndrome
Homo sapiens, Harmonizome dataset DisGeNET Gene-Disease Associations

Link: https://www.disgenet.org/browser/0/1/0/C0398597
Set type: disease
Association: gene-disease associations curated from genetic association studies
Measurement: genetic association by data aggregation from genome-wide association and other genetic association studies

Genes (21):
RET, CSF1R, POU6F1, ALK, IL6, PTPRC, ZHX2, TIMP1, PPT2, TLR7, MAPK1, XIAP, FLCN, SLC29A3, SEMA6A, MAP2K7, EPHB2, KIF5B, BRAF, RAF1, HPRT1
